Gene list: PMC7444390-Supplementary Data4.xlsx-Down Pathway Gene-map Name
Species: Homo sapiens
Database: Enrichr library Rummagene signatures
Study: PMC7444390
Set type: gene sets mined from supplementary tables of open-access papers
Resource: https://rummagene.com/

Labelled down (124):
- AASS (aminoadipate-semialdehyde synthase)
- ALCAM (activated leukocyte cell adhesion molecule)
- ALG13 (ALG13 UDP-N-acetylglucosaminyltransferase subunit)
- ANGPT1 (angiopoietin 1)
- ANGPT2 (angiopoietin 2)
- ARHGAP5 (Rho GTPase activating protein 5)
- ARHGEF6 (Rac/Cdc42 guanine nucleotide exchange factor 6)
- ATF6 (activating transcription factor 6)
- ATP1B1 (ATPase Na+/K+ transporting subunit beta 1)
- B3GALT2 (beta-1,3-galactosyltransferase 2)
- BCL2A1 (BCL2 related protein A1)
- BHLHE40 (basic helix-loop-helix family member e40)
- CACNA2D1 (calcium voltage-gated channel auxiliary subunit alpha2delta 1)
- CACNB4 (calcium voltage-gated channel auxiliary subunit beta 4)
- CCNH (cyclin H)
- CD200 (CD200 molecule)
- CD46 (CD46 molecule)
- CEL (carboxyl ester lipase)
- CH25H (cholesterol 25-hydroxylase)
- CHMP1A (charged multivesicular body protein 1A)
- CLEC7A (C-type lectin domain containing 7A)
- CLOCK (clock circadian regulator)
- CTH (cystathionine gamma-lyase)
- DCLRE1C (DNA cross-link repair 1C)
- DDIT3 (DNA damage inducible transcript 3)
- DIS3 (DIS3 exosome endoribonuclease and 3'-5' exoribonuclease)
- DOCK4 (dedicator of cytokinesis 4)
- EDNRA (endothelin receptor type A)
- EGR1 (early growth response 1)
- EGR2 (early growth response 2)
- EGR3 (early growth response 3)
- EIF2AK2 (eukaryotic translation initiation factor 2 alpha kinase 2)
- EIF2S3 (eukaryotic translation initiation factor 2 subunit gamma)
- EIF2S3B (eukaryotic translation initiation factor 2 subunit gamma B)
- EML4 (EMAP like 4)
- ENPEP (glutamyl aminopeptidase)
- FAS (Fas cell surface death receptor)
- FGF1 (fibroblast growth factor 1)
- FOS (Fos proto-oncogene, AP-1 transcription factor subunit)
- FOSB (FosB proto-oncogene, AP-1 transcription factor subunit)
- FYB1 (FYN binding protein 1)
- GADD45A (growth arrest and DNA damage inducible alpha)
- GLRB (glycine receptor beta)
- GPCPD1 (glycerophosphocholine phosphodiesterase 1)
- HES1 (hes family bHLH transcription factor 1)
- HNRNPU (heterogeneous nuclear ribonucleoprotein U)
- ICAM1 (intercellular adhesion molecule 1)
- ID3 (inhibitor of DNA binding 3)
- ID4 (inhibitor of DNA binding 4)
- IFIH1 (interferon induced with helicase C domain 1)
- IFIT1 (interferon induced protein with tetratricopeptide repeats 1)
- IFIT1B (interferon induced protein with tetratricopeptide repeats 1B)
- IL1B (interleukin 1 beta)
- IL6 (interleukin 6)
- ITGA1 (integrin subunit alpha 1)
- ITGB8 (integrin subunit beta 8)
- IVNS1ABP (influenza virus NS1A binding protein)
- JMJD1C (jumonji domain containing 1C)
- JUNB (JunB proto-oncogene, AP-1 transcription factor subunit)
- LRRK2 (leucine rich repeat kinase 2)
- MARCKS (myristoylated alanine rich protein kinase C substrate)
- MCM2 (minichromosome maintenance complex component 2)
- MEN1 (menin 1)
- MGAT4C (MGAT4 family member C)
- NAIP (NLR family apoptosis inhibitory protein)
- NAMPT (nicotinamide phosphoribosyltransferase)
- NDUFB2 (NADH:ubiquinone oxidoreductase subunit B2)
- NFKBIZ (NFKB inhibitor zeta)
- NOP58 (NOP58 ribonucleoprotein)
- NR4A1 (nuclear receptor subfamily 4 group A member 1)
- NR4A2 (nuclear receptor subfamily 4 group A member 2)
- NR4A3 (nuclear receptor subfamily 4 group A member 3)
- ORC2 (origin recognition complex subunit 2)
- PCF11 (PCF11 cleavage and polyadenylation factor subunit)
- PDE3A (phosphodiesterase 3A)
- PDGFRA (platelet derived growth factor receptor alpha)
- PGAP1 (post-GPI attachment to proteins inositol deacylase 1)
- PGM2 (phosphoglucomutase 2)
- PLAUR (plasminogen activator, urokinase receptor)
- PLK2 (polo like kinase 2)
- POLK (DNA polymerase kappa)
- PPM1A (protein phosphatase, Mg2+/Mn2+ dependent 1A)
- PRKAA2 (protein kinase AMP-activated catalytic subunit alpha 2)
- PTCH1 (patched 1)
- PTGER3 (prostaglandin E receptor 3)
- PTGS1 (prostaglandin-endoperoxide synthase 1)
- PTGS2 (prostaglandin-endoperoxide synthase 2)
- RANBP2 (RAN binding protein 2)
- RAPGEF5 (Rap guanine nucleotide exchange factor 5)
- RASA2 (RAS p21 protein activator 2)
- RB1CC1 (RB1 inducible coiled-coil 1)
- RDX (radixin)
- REL (REL proto-oncogene, NF-kB subunit)
- RFC1 (replication factor C subunit 1)
- RGS2 (regulator of G protein signaling 2)
- RIGI (RNA sensor RIG-I)
- RSAD2 (radical S-adenosyl methionine domain containing 2)
- SCN7A (sodium voltage-gated channel alpha subunit 7)
- SELE (selectin E)
- SGK1 (serum/glucocorticoid regulated kinase 1)
- SHC4 (SHC adaptor protein 4)
- SIK1 (salt inducible kinase 1)
- SKIL (SKI like proto-oncogene)
- SLC33A1 (solute carrier family 33 member 1)
- SLC38A2 (solute carrier family 38 member 2)
- SOCS3 (suppressor of cytokine signaling 3)
- SP100 (SP100 nuclear body protein)
- ST6GALNAC5 (ST6 N-acetylgalactosaminide alpha-2,6-sialyltransferase 5)
- TFPI (tissue factor pathway inhibitor)
- TFRC (transferrin receptor)
- THBS1 (thrombospondin 1)
- THOC1 (THO complex subunit 1)
- TLR3 (toll like receptor 3)
- TNFAIP3 (TNF alpha induced protein 3)
- TNFSF13B (TNF superfamily member 13b)
- TOB1 (transducer of ERBB2, 1)
- TRPM7 (transient receptor potential cation channel subfamily M member 7)
- TTN (titin)
- U2SURP (U2 snRNP associated SURP domain containing)
- UAP1 (UDP-N-acetylglucosamine pyrophosphorylase 1)
- UBE2W (ubiquitin conjugating enzyme E2 W)
- UGCG (UDP-glucose ceramide glucosyltransferase)
- VAMP4 (vesicle associated membrane protein 4)
- ZFYVE9 (zinc finger FYVE-type containing 9)
